Organism: Homo sapiens
Source: Gene Ontology annotations
Aspect: molecular function
Evidence codes: IBA biological aspect of ancestor; TAS traceable author statement

Genes annotated directly (1):
- MET (MET proto-oncogene, receptor tyrosine kinase): enables, TAS PMID:10871856; IBA

GO term: hepatocyte growth factor receptor activity
Combining with hepatocyte growth factor receptor ligand and transmitting the signal across the plasma membrane to initiate a change in cell activity.
Identifier: GO:0005008
Synonyms: hepatocyte growth factor-activated receptor activity; HGF receptor activity; HGF-activated receptor activity
Parent terms: is a transmembrane receptor protein tyrosine kinase activity
